Organism: Homo sapiens
Source: singleCellBase
Tissue: Embryonic stem cells

Markers, PMID 32451506 (3):
- PHOXB2
- NKX6-2 (NK6 homeobox 2)
- HOXB2 (homeobox B2)

Cell type: Hindbrain cells, Embryonic stem cells
Papers: Modeling neural tube development by differentiation of human embryonic stem cells in a microfluidic WNT gradient
